Organism: Homo sapiens
Source: ChEA3 tissue library, prostate
Content: genes co-expressed with the factor in samples of this tissue

Co-expressed genes (300):
CCDC6, ATE1, IPMK, CDC73, PCGF5, FHIP2A, PDZD8, PPP1R15B, CSGALNACT2, DHX32, FRS2, CTD-2010I16.1, MAPK8, CNST, TRAF6, LCOR, SIRT1, LIN7C, AP000580.1, ARL5B, SUV39H2, MED13, HIPK3, FBXO3, WASL,
EBAG9P1, FBXL3, BMS1P11, GNA13, AP000662.9, EXOC8, RNF169, KDM7A, EXOC6, LARP4B, TBC1D15, RNF38, RP11-147I3.1, PIGCP1, AL022345.7, RP1-145M24.1, CTD-2381F24.1, PPTC7, SLK, UBXN2B, SEC61A2, RNF111, CCNT1, CCNJ, PIK3C2A,
MARCHF5, DDI2, DCLRE1C, SMNDC1, OTUD1, ADAM10, CTNND1, ARHGAP12, RPS6KB1, WDR26, RC3H1, ASB7, HMGB1P7, UFM1, DNAJC3, TMEM41B, RP11-8L18.2, ABRAXAS2, TNKS2, ADAD1P2, ELF1, ZMYND11, QSER1, SPTY2D1, MPZL3,
RNF141, MTRNR2L2, ZXDB, USP12, FBXO30, LARP4, PURB, PAPOLA, RAB30, CCSER2, SEC23IP, AKAP11, CD46, STAM, EDEM3, UBL3, SEC24A, SF3A3P1, AP1G1, EEF1AKMT2, NEBL, NUP50, YME1L1, FNDC3A, STAM2,
DICER1, SLC11A2, R3HCC1L, WAPL, TP53BP2, USP47, TIAL1, FAM107B, AC024067.1, KLHL28, NT5C2, RP11-631M21.7, SGMS1, RP11-15J10.9, PPM1A, ATAD1, ENTPD7, COX15, RP11-258C19.4, TAB2, SHOC2, MRPL35P2, ZNF800, IMMP1L, RP11-367H5.8,
TPM3P1, ZFAND4, RP11-332O19.2, MAGOH2P, ATP5MFP6, USP6NL, SHLD2, RP11-325E14.5, ARK2N, SERPINE3, NUP160, VWA8, RP11-420K10.1, FKBP1AP2, TPT1P10, GCLM, RB1, AEBP2, RESF1, GTF2H1, CRY1, SMG7, NHLRC2, CCDC186, ATP13A3,
RAB5CP1, KMT5B, XRN1, CCNC, ZBTB21, CACYBPP1, ZNF597, PITPNB, LRRC18, GXYLT1, HMOX1, WAC, ARHGAP42, RP11-119F7.3, CFAP43, EIF4A2P2, METTL15P1, PTER, AURKAP1, RP11-351O1.4, LYST, GAREM1, RPS27P25, TIMM10B, PHYHIPL,
LATS1, USPL1, RP11-797J4.1, RP11-142C4.5, ZDHHC6, BIRC3, CASP7, ZNF25, ALOXE3, HNRNPRP1, EIF4A1P8, C9orf72, TCP11L2, ABHD17B, NRBF2P5, RP4-635A23.3, TMTC2, IFNAR1, SESTD1, RP11-487I5.4, GK, MTPAP, HIVEP1, HNRNPA3P9, ZMYM5,
MBP, CYLD, IREB2, EIF4G2, SERINC1, MEIG1, NDUFA3P2, ZNF33BP1, OR5B21, ZNF195, PPM1D, SLC25A40, ZC3H7A, TIFA, RP11-526K21.2, NDUFA8P1, RPL35AP23, PRR14L, SLC41A2, PIAS1, PICALM, UTP25, RP11-484D2.3, KLHL9, ACBD5,
RP11-91P24.3, RPL12P31, RAB8B, TPT1, RP11-689E3.2, RP11-157K17.5, LSM14A, ATF6, CHUK, STX3, ZDHHC13, RP11-351O1.3, RP11-677N16.1, RP11-317F20.2, H2AZP4, TCF12, ARMC8, HIVEP2, OTUD4, RRAS2, EMSY, RPS6KA3, NCR3LG1, RP11-326C3.16, PRKCI,
EIF4EBP2, UTP14C, FNIP1, JADE3, YPEL5P2, AIG1P1, RAB21, INSYN2A, PRELID1P3, NUDT13, RP5-916O11.3, RAC1P7, PYGO1, RAB11FIP2, RP11-395G17.1, TM9SF3, ZBTB39, CTAGE7P, OR10V3P, RP11-214K3.5, ZDHHC21, KPNA4, RPL12P29, CYCSP34, CACUL1,
SIX4, ETNK1, RP11-137L10.5, RP11-349G13.1, ATP6V1G1P4, MYO5C, PHB1P2, RSL24D1P8, YY1P1, ABI1, MAPK6P3, SYF2P2, RP11-697H9.5, TBCEL, RP11-474D14.2, PHACTR2P1, SDHCP2, TBC1D12, RPL39P26, PLEKHG7, CTB-1144G6.5, NUTM2HP, UCP3, BTBD18, TDRP

Transcription factor: IKZF5 (IKAROS family zinc finger 5)
